Phenotype: increased erythocyte galactitol level
Species: Rattus norvegicus
Database: Rat Genome Database, Mammalian Phenotype annotations
Description: increase in the amount of galacticol in the red blood cells
Identifier: MP:0014938
Synonyms: elevated red blood cell meso-galactitol level; increased erythrocyte dulcitol level
Parent terms: is a increased circulating galactitol level; is a abnormal erythocyte galactitol level

Genes whose perturbation gives this phenotype (1):
- Galt (galactose-1-phosphate uridylyltransferase): PMID:31845342
